Pathway: octanoyl-ACP biosynthesis (mitochondria)
Species: Saccharomyces cerevisiae
Database: YeastCyc, ConsensusPathDB

Genes (9):
ACC1, CEM1, ETR1, FAS1, FAS2, HFA1, HTD2, MCT1, OAR1
